MPO Gene-Phenotype Associations
Organism: Mus musculus (genes given as human orthologs)
Source: Harmonizome
observed phenotypes of transgenic mice collected from mouse phenotyping studies

decreased stereotypic behavior: DLG4, PCSK1N
  less frequent incidence of repetitive, invariant, persistent motor patterns that do not appear to be purposeful (Mammalian Phenotype Ontology, MP_0003908)
increased parathyroid gland tumor incidence: MEN1
  greater than the expected number of neoplams in the parathyroid gland occurring in a specific population in a given time period (Mammalian Phenotype Ontology, MP_0010321)
abnormal channel response intensity: CACNA1E, CACNA2D1, HCN2, IL6ST, KCNA5
  any change in the value for changes in the degree of de- or hyperpolarization or number of action potentials in response to a specific stimulus recorded from ion channels (Mammalian Phenotype Ontology, MP_0003486)
absent optic tract: ATOH7, GAP43, NMNAT2
  absence of the band of the paired bands of optic nerve fibers running from the optic chiasma mostly to the lateral geniculate body, with a smaller number of fibers terminating in the superior colliculus and the pretectal region (Mammalian Phenotype Ontology, MP_0001334)
abnormal skin cell number: COL1A1, HR, PARP1, PINX1, TBK1
  greater than or fewer than the expected numbers of cells in the cutis (Mammalian Phenotype Ontology, MP_0001213)
absent coronary sinus: MEGF8, PITX2
  absence of the short trunk that recieves most of the cardiac veins carrying the blood from the myocardium and delivers it to the right atrium (Mammalian Phenotype Ontology, MP_0010437)
respiratory epithelium hypertrophy: HCK
  increase in the bulk size of the pseudostratified ciliated epithelium that lines much of the conducting portion of the airway, including part of the nasal cavity and larynx, the trachea, and bronchi; may be due to cell enlargement or excessive production/accumulation of mucus material (Mammalian Phenotype Ontology, MP_0010944)
enlarged mitral valve: PTPN11, SMAD6
  an increase in the total area occupied by the mitral valve (Mammalian Phenotype Ontology, MP_0010618)
abnormal mucous neck cell morphology: GAST, HRH2, KCNQ1, SLC9A4
  any structural anomaly of the mucin-producing epithelial cells present in the neck of the gastric glands (Mammalian Phenotype Ontology, MP_0004138)
increased urine flow rate: AGT, SLC14A2, UMOD
  increased volume of urine produced in a specified period of time (Mammalian Phenotype Ontology, MP_0011431)
abnormal dorsoventral coat patterning: ASIP, MYO10, UQCRFS1
  irregular or unusual pigmentation pattern of the dorsal-to-ventral axis compared to control animals (Mammalian Phenotype Ontology, MP_0008238)
decreased saturated fatty acid level: PEX7, SLC27A5
  reduced concentration of saturated aliphatic monocarboxylic acids derived from or contained in esterified form in an animal or vegetable fat, oil or wax; saturated fatty acids commonly have a chain of 4 to 28 carbons which contains no ethylenic or other unsaturated linkages between carbon atoms (Mammalian Phenotype Ontology, MP_0005286)
abnormal lymph node number: CXCL13, FOXC2, ID2, NFKB2, TRAF6
  deviation from the normal number of lymph nodes (Mammalian Phenotype Ontology, MP_0000700)
abnormal nephrogenic mesenchyme morphogenesis: FGFRL1, FOXD1, OSR1, PBX1, WNT4
  any structural anomaly of the embryonic connective tissue made up of loosely aggregated mesenchymal cells, supported by interlaminar jelly, that gives rise to the developing nephron (Mammalian Phenotype Ontology, MP_0010987)
increased clara cell number: LIPA, THBS1
  increased numbers of the rounded, club-shaped, nonciliated cells found between ciliated cells in bronchiolar epithelium (Mammalian Phenotype Ontology, MP_0005490)
small utricle: SIX1, SOX2, TBX10
  reduced size of the larger of the two sacs in the vestibule (Mammalian Phenotype Ontology, MP_0004336)
cardiac muscle degeneration: LMNA
  pathological deterioration of cardiac muscle tissue, often accompanied by loss of function (Mammalian Phenotype Ontology, MP_0009416)
short squamosal bone: SIX1, TWIST1
  length reduction of the thin, platelike part of the temporal bone (Mammalian Phenotype Ontology, MP_0008430)
absent inner hair cell kinocilia: GRXCR1
  absence of the nonmotile primary cilium that is found at the apical surface of inner hair cells (Mammalian Phenotype Ontology, MP_0011063)
increased hepatoblast apoptosis: RAF1
  increase in the number of hepatoblasts undergoing programmed cell death (Mammalian Phenotype Ontology, MP_0012244)
decreased a wave implicit time: CDH23
  decrease in the time from the onset of light stimulus to the peak of the a wave (Mammalian Phenotype Ontology, MP_0012148)
abnormal superior glossopharyngeal ganglion morphology: HOXA1, MECOM, NEUROG1
  any structural anomaly of the upper, smaller ganglion of the glossopharyngeal nerve located at the jugular foramen (Mammalian Phenotype Ontology, MP_0001097)
absent tympanic membrane: EDNRA, GSC
  absence of the thin, tense membrane forming the greater part of the lateral wall of the tympanic cavity and separating it from the external acoustic meatus; the tympanic membrane constitutes the boundary between the external and middle ear (Mammalian Phenotype Ontology, MP_0006019)
abnormal podocyte adhesion: ACTN4
  any anomaly in the adhesive properties of glomerular podocytes, resulting in abnormal cell to cell and cell to extracellular matrix (ECM) interactions; podocytes adhere tightly to ECM components of the glomerular basement membrane via an integrin-laminin-actin axis to maintain a functional filtration barrier in the presence of mechanical stress (Mammalian Phenotype Ontology, MP_0011864)
dorsal root ganglion hypoplasia: MYCN, NGF, SOX10
  underdevelopment or reduced size, usually due to a reduced cell number, of a dorsal root ganglion or ganglia (Mammalian Phenotype Ontology, MP_0006408)
thick retinal ganglion layer: DSCAM, FAT3, PTF1A
  increased thickness of the innermost nuclear layer of the retina, which contains neurons that project axons through the optic nerve to the brain (Mammalian Phenotype Ontology, MP_0008508)
increased superior colliculus size: EN1, OTX1, SUZ12
  enlargement of the paired superior eminence of the mesencephalic tectum (Mammalian Phenotype Ontology, MP_0000905)
decreased intestinal calcium absorption: PHEX, VDR
  reduced ability of the body to take up calcium into the blood by absorption from the small intestine (Mammalian Phenotype Ontology, MP_0011221)
abnormal coronary sinus morphology: IFT88, MEGF8, MGRN1, PITX2
  any structural anomaly of the short trunk that recieves most of the cardiac veins carrying the blood from the myocardium and delivers it to the right atrium, with the sinoatrial connection occurring between the inferior vena cava and the atrioventricular orifice (Mammalian Phenotype Ontology, MP_0010436)
abnormal spleen mesenchyme morphology: TLX1
  any structural anomaly of the embryonic connective tissue made up of loosely aggregated mesenchymal cells, supported by interlaminar jelly, that gives rise to the developing spleen (Mammalian Phenotype Ontology, MP_0011263)
